MP_ABNORMAL_PRE_BOTZINGER_COMPLEX_PHYSIOLOGY
Mus musculus, MSigDB 2026.2.Mm, Mammalian Phenotype Ontology

any functional anomaly of the group of interneurons within the medulla oblongata's ventral respiratory group that are important for the generation of ventilatory (inspiratory) rhythmogenesis

Exact source: MP:0010746

Members (6):
- Ndn (necdin, MAGE family member)
- Slc17a6 (solute carrier family 17 (sodium-dependent inorganic phosphate cotransporter), member 6)
- Dbx1 (developing brain homeobox 1)
- Kdm6b (KDM1 lysine (K)-specific demethylase 6B)
- Robo3 (roundabout guidance receptor 3)
- Ndufs4 (NADH:ubiquinone oxidoreductase core subunit S4)
